Factor: Vdr (vitamin D (1,25-dihydroxyvitamin D3) receptor)
Species: Mus musculus
Database: ChIP-Atlas target genes
Method: ChIP-seq peaks within 1 kb of the transcription start site, averaged over public experiments; at most 1,000 genes are listed

Genes ranked by mean peak score (1000):
Ptpa, Crat, Rnf5, Ppox, Bloc1s5, Pcbp2, Neu3, Pfdn4, Cyp24a1, Prpsap1, Nsun5, Pradc1, Cct7, Ercc1, Ift46, Cipc, Polq, Rbm25, Ncbp3, Hnrnpf, Arhgef1, Slc25a45, Sh2b1, Cox7a2, Timm10,
Polr1has, Polr1h, Trim41, Sphk2, Rpl18, Mrpl12, Atg101, Tbpl1, Pabpc1, Mdc1, Zfp142, Bcs1l, Rnf115, Polr3c, Arl14ep, Zfp41, Nek4, Ddx18, Pfdn5, Dennd6b, Gmfb, Dhx8, Snx8, Ssrp1, Tfb2m,
Cnst, Mtmr6, Rpl7l1, Cops4, Eef1akmt2, Mettl18, BC055324, Mdm4, Rpl10, Agpat1, Ndufb7, Mrps10, Rps27l, Xrn1, Cnot8, Churc1, Smarcd1, Clasp1, Eif1ad, Banf1, Nip7, Cog8, Zfp768, Gosr1, Wdr45,
Zcwpw1, Mepce, Ppp1r15b, Ube2z, Jrk, Hdlbp, Septin2, Uqcc3, Inppl1, Ogdh, Mmgt2, Lrrc75a, Rad1, Brix1, Slc9a1, Tln1, Creb3, Zcchc4, Wdr75, Mrnip, Sh3gl1, Cdiptos, Cdipt, Mlycd, Snrpd1,
Tomm22, Tab1, Ints4, Nfkbia, Sspn, Rps3a1, Snrpe, Psmb3, Rpl36, Mrps33, Med4, Zfp960, Txnl4b, Dhx38, Zfp691, Psmd6, Zfp787, Ylpm1, Gm5165, Abcd4, Gm6712, Adgrg1, Slc35f2, Dnajc7, Ttc5,
Slc25a4, Pigo, Atp5mc2, Dido1, Cops8, Fis1, Eif3g, Sem1, Abtb1, Mrps2, Dusp12, Stoml2, Bkgd, Zfp113, Xtbd1, Srp68, Uchl5, Ro60, Pex12, Rrp8, Ilk, Akr1a1, Adrm1, Rnf216, Fbxo31,
Chpf2, Ddb1, Rint1, Prpf18, Cops7a, Ruvbl2, Gys1, Tox4, Rab2b, Zfp148, Rpl36a, Bfar, Zscan26, Adprs, Zfp64, Txndc9, Eif5b, Rabggta, Zkscan5, Hif1an, Zfp35, Thg1l, Zscan12, Kdm1a, Zkscan1,
Ammecr1l, Hcn3, Zfp629, Hibch, Gmnn, Ncstn, Copa, Zfp445, Zfp62, Mmut, Cenpq, Megf8, Ints1, Zkscan8, Trip11, Lrrc59, Fbxo7, Mdp1, Spp1, Chmp7, 5031439G07Rik, Ate1, Eif2s1, Atp6v1d, Commd5,
Zscan25, Cops9, Mturn, Arap1, Krt7, Sys1, Rubcn, Fyttd1, Zkscan3, Rps14, Asb6, Slc30a9, Mpp7, Hars2, Hars1, Rbm45, Rsad1, Tcf4, Vstm5, Psmb1, Slc35b2, Aars2, Cox6b1, Fam169b, Cep120,
Jagn1, Zfp609, Rps20, Epb41l4a, Def8, Pars2, Gipc2, P2rx3, Slc39a9, Erh, Scyl3, Etv5, Polr2c, Rps17, Mettl25, Ccdc59, Mrm1, Det1, Tpt1, Pa2g4, Pld3, 2310022A10Rik, Oxgr1, Spred2, Nat2,
Sf3a3, Shoc2, Bbip1, Ankrd46, Cox5a, Prickle4, Frs3, Psmd1, Pbld2, Hnrnph3, Zkscan17, Lrrc47, Got2, AW549877, Neu1, Saal1, Mnt, Exosc6, Trrap, Smim8, Atg10, Plekhg6, Inpp5e, Nme1, Rps15,
Rbm17, Mbnl1, Uggt1, Xrcc5, Zc3h10, Uqcrc2, Wdr37, Gtpbp4, Tbc1d13, Uchl3, Cox20, Ift54, Tufm, Armh3, Ybx1, Copb2, Rpl32, Gabrd, Med20, Gm20517, Bysl, Ap1g1, Prr5, Ddx46, Xab2,
Pet100, Cyp2j5, Dusp3, Pabpc4, Gramd2b, Ythdf2, Idh1, Tmem53, Armh1, Tob2, Pcnp, Arhgef38, Zkscan4, Actr6, 4933411K16Rik, Tram1, Uck1, Usp24, Snx5, Mgme1, Phgdh, Cox5b, Parl, Gm38396, Xpot,
Usp16, Gsta4, Asmt, Rack1, Smad7, Zfp97, Phf5a, Aco2, Mpc1, Pdhb, Zfp574, Pck1, Inmt, Klhl33, Tsen54, Caskin2, Myadm, Fbp1, Clns1a, Zcchc9, E030018B13Rik, Rsf1, Aamdc, Ppme1, C2cd3,
Rps9, Mrto4, Emc1, Rnf111, Oard1, Nfya, Ptgr2, Tbrg4, Zfp398, Ifi35, Tmem216, Brox, Aida, Aplp1, Cltc, Cmas, Rpl5, Tex261, Tyw2, E2f3, Dcp1a, Atg4d, Pdlim2, Proc, Kmt5c,
Mrpl34, Cpn1, Scaf8, Mars1, Dph7, Tnpo2, Aqr, Cherp, Ndufab1, Zfp623, Cep43, Nup205, Timm17a, Slc6a19, Thoc1, Gga1, Aldh4a1, Slc25a51, Ost4, Hagh, Fahd1, Tbcel, Hexim2, Map3k21, Nol7,
Itga1, Sf3b6, Repin1, Alkbh7, Dennd6a, Zfp146, Elac2, Eif6, Sugp2, Armc6, Sntb2, Zfp273, Abhd8, Lpxn, Exosc4, Retreg1, Snx29, Ddit4, Zfp91, Cpne3, Slc35a4, Apbb3, Vps4a, Wdsub1, Traf3ip2,
Tagap1, Tecpr2, Cinp, Pcbp1, Serp2, Mt1, Slc39a7, Rxrb, H4c14, Serinc3, Ssbp2, Slc27a1, Rnf6, Eral1, Spon2, Ints10, Gna11, Ndufs7, Cox18, Polr2j, Pde8a, Pik3r2, Nle1, Errfi1, H2-Q2,
Sco1, Adprm, Eri3, Zfp719, Ttc14, Gpatch4, Pnma8b, Sugct, Mplkip, Thap11, Tlcd1, Mapk14, Arfip1, Echdc1, Fmc1, Cyb5r4, Pth1r, Oasl1, Nek8, Taco1, Arih1, Ndufaf3, Atp5mc1, Dync2i2, Myo10,
Zfp697, Arhgap12, Arfgap2, Tsacc, Cct3, Phactr2, Sdhb, Smarca5, Otud3, Dnpep, Atp1b1, Ddost, Mlx, Rbm39, Srsf11, Lrrc40, G3bp1, Nsd3, Ralgapb, Prkag2, Ndufaf4, Frg2f1, Foxj3, Gtf2i, Zfp202,
Faf1, Mapk6, Tmem9, Fbln1, Dnajc16, Pkdrej, Hint3, Hook2, Treh, Cfap65, Sec23a, Dhrs4, Mios, Zfp706, Mindy2, Entpd5, Gorasp2, Slc49a4, Malsu1, Bag6, Ddx20, Rhov, Hps5, Gtf2h1, Cdc50a,
Abcb7, Tbc1d9b, U2surp, Wrnip1, Cenpu, Eif4ebp3, Mrps30, Zkscan14, Cdkl1, Atp5me, Clec2d, Clk3, Pop7, Pfn1, Eapp, Ppip5k2, Gin1, Ca13, Zfp617, Tmem260, Hspa1l, Hspa1a, Rhbdf1, Anxa11, Ston1,
Rpl13, Stam, Pigh, Trpm7, Exosc5, Bckdha, R3hcc1, Neu2, Nuf2, Fh1, Plekha1, Habp2, Fam162a, Mix23, Rbp2, Dazap1, Zfp51, Ciz1, Htra2, Ttc7b, Clock, Coro1c, Sft2d2, Eprs1, Rex1bd,
Tbc1d12, Usp8, H2-T13, Med23, Ngef, Tchp, Ube2f, Slc26a8, Coq10b, Azin1, Rtn4rl1, Chordc1, Rapsn, Ocrl, Ces1d, Sulf2, Rps29, Rcan1, Rcbtb2, Nkiras2, Cdkn1a, Gls, Brd2, Pdss1, Zfp551,
Psmb7, Xpnpep3, St13, Ces2e, Mrap, Rps26, Yae1d1, Per3, Slc15a4, Utp4, Derpc, Chtf8, Slc38a7, Relt, Elmod2, Capza1, Cd63, Bola3, Sfpq, Cox14, Por, Rpl27, Phc1, Kifap3, Slc34a1,
Prune1, C1galt1c1, Gadd45g, Sult1c2, Nudt15, Dtwd2, Gsta1, Mesd, Zfp367, Ubc, Fadd, Nr2c1, Bhmt, St3gal2, Atp6v0a4, Cpsf1, Mbd3, Rrn3, Dzip1l, Angptl4, Napa, Mmaa, Klhl5, Ddo, Ticam1,
Atosb, Acsl1, Eef2, Ppp6r2, Nsmce4a, Serp1, Eif2a, C1qbp, Trir, Rab11fip3, Zswim4, Ado, Klf10, Hjurp, A730008H23Rik, Hacl1, Btd, Creld1, Chfr, Ilrun, Nr6a1, Lsg1, Hgd, Slc33a1, A430033K04Rik,
Hmgn1, Casp9, Ankrd40, Cand1, Plekhg1, Amotl2, Api5, Ark2n, Slc6a16, Mrpl44, Sepsecs, Pdxk, Oplah, Mrpl1, Togaram1, Klhl28, Parp1, Etnk1, Tmem52, Osbpl7, Rplp0, Mrpl21, Ighmbp2, Rpia, Mrpl30,
Mitd1, Tbc1d17, Akt1s1, Nosip, Rpl3l, Diaph1, Rab33b, Prrg2, Tada1, Wdr36, Yars1, S100pbp, Gchfr, Trip12, Fbxo36, Ssbp1, Rbm48, Pex1, Isoc2a, Ten1, Acox1, Prkrip1, Gpd2, Thoc5, Trafd1,
Usp9x, Cct8, Stx16, Lactb2, Pigm, Zfp607b, Rdm1, Chchd1, Wdr77, Atp5pb, Slc23a1, Fbxl22, Sertad1, Zfp563, Caprin1, Lmo7, Tm4sf5, Uspl1, Ndufs1, Eef1b2, Ppp1r14d, Kbtbd3, Aasdhppt, Acy3, Fxyd4,
Nvl, H2-T5, Fgr, Dcaf10, H2-Q1, Tex14, Aco1, Josd1, Exosc8, Alg5, Mtrf1l, Gnb2, Tti1, Rprd1b, Gpt, Usp2, Nsfl1c, Tyw5, Maip1, Nop14, Grk4, Sall2, Rab22a, Dnaja3, Ppp1r11,
Mtg1, Vps51, Ints6, Aph1b, Ccdc174, Phlpp1, Tpcn1, Drc10, Mettl23, Ttc38, Adk, Hivep1, Ddhd2, Isy1, Zfp386, Adnp, Foxk2, H1f4, Slc22a4, Slc39a8, Pdk4, Abhd14b, Abhd14a, Klf15, Kyat3,
Hes6, Tmem210, Trak1, Sde2, H2-DMa, Mtf2, H1f7, Rpl26, Zfp606, Bhlhe40, Gpatch8, Nfe2l2, Zfyve21, Synpo2l, Zfp335, Dipk1b, Xpc, Lsm3, Thap12, Arhgef19, Tmem37, Ube2d3, Peli1, Rara, Sgta,
Ccl20, Smarcd2, Kifc1, Zfp3, Hspa9, Anapc11, Alyref, Hnrnpul1, Map3k10, Gsta13, Ahcy, Nolc1, Opa1, Hsf3, Heph, Polr2h, Clcn2, Pes1, Zfp207, Chd8, Kdm3b, Slc39a13, Plekha7, Tmem242, Srek1,
Ccni, 2010109A12Rik, Cdk12, Igfbp7, Dedd, Aaas, Zbtb40, Mfsd8, Tcf3, Acot2, Rpp38, Tcerg1, Cox7a1, Ube2j2, Alad, Ranbp2, Cltrn, Mrps21, Rexo4, Gpcpd1, Spout1, Mycn, Eif3j2, Eif3j1, Zfp408,
Pdk1, Atxn2l, Tle6, Atg5, Bak1, Polr2e, Snx17, Eif2b4, Eci1, Upp2, Gne, Tkfc, Bcl2l2, Rbis, Sec14l5, Calu, Shcbp1, Phb2, Mief1, Emg1, Gde1, Rpl11, Spsb3, Nubp2, Plscr4,
Parp2, Tom1l2, Drc3, Ndufs2, Trmt112, Prdx5, Pim3, Abcd3, Lamtor2, Lrrc8d, Orc5, Fbxl15, Ppp4r3b, Zc3h6, Taf1c, Chmp4c, Tirap, Them4, Zfp28, Dot1l, Ubac1, Sh3tc1, Akr1b7, Drc8, Pdia4,
Rpl3, Rpl15, Nkiras1, Utp3, Pafah2, Rbbp5, Zfp956, Arsg, Btbd8, Neurl4, 2810408A11Rik, Uqcc6, Arhgap18, Fgf23, Zfp647, Dpy19l4, Ahctf1, Gpr160, Hddc3, Fundc1, Acy1, Pla2g6, Mtif2, Rgs14, Apobec3,
Aktip, Abhd11, Rilp, Rgl2, Ubqln4, Pdha1, Sgms2, Wdfy1, Hspa1b, Med6, Cox19, Flad1, Actr3, Faah, Atf4, Acp2, Zfat, Rffl, Rps12, Pyurf, Rnf14, Maml1, Tha1, Hnrnpd, Crocc,
Ppp2cb, Wee1, Zdhhc6, Vti1a, Rnf185, Slc35a1, Cyp11a1, Atl3, Brwd1, Slc4a4, Ubiad1, Micos10, Bzw1, Ttc39b, Cluh, Nup54, Lrpprc, Polr2a, Ggt1, Faap100, Urgcp, Dusp28, H2ac18, Lrp5, Ankrd65
